# B cell activation

Organism: Bos taurus
Source: Gene Ontology annotations
Aspect: biological process
Evidence codes: IBA biological aspect of ancestor; IEA electronic annotation; ISS sequence or structural similarity

The change in morphology and behavior of a mature or immature B cell resulting from exposure to a mitogen, cytokine, chemokine, cellular ligand, or an antigen for which it is specific.

Genes annotated directly (9):
- CD79A (CD79a molecule): involved in, ISS; IEA
- HMCN2 (hemicentin 2): involved in, IBA
- LAT2 (linker for activation of T cells family member 2): involved in, IEA; IBA
- BANK1 (B cell scaffold protein with ankyrin repeats 1): involved in, IBA; IEA
- PHB1 (prohibitin 1): involved in, ISS
- RASGRP1 (RAS guanyl releasing protein 1): involved in, IBA; IEA
- PRKCB (protein kinase C beta): involved in, ISS; IEA
- CD40 (CD40 molecule): involved in, IEA; IBA
- PHB2 (prohibitin 2): involved in, ISS

Genes annotated directly: involved in, IEA (9):
BTK C3 CXCR5 EPHB2 FCRL5 LAX1 MS4A1 PIK3CD PLCG2

Further genes annotated to more specific terms (79):
A0A3Q1LPD3, ADAM17, ADGRG3, BATF, BCL6, CD180, CD19, CD40LG, CD70, CEBPG, CTPS1, DCAF1, DLL1, DOCK10, EXOSC3, FLT3, FNIP1, GPR183, GPS2, HMGB1, IFN-TAU, IFN-tau-c1, IFNAA, IFNAB, IFNAC,
IFNAD, IFNAG, IFNAH, IFNB1, IFNB2, IFNB3, IFNE, IFNK, IFNT2, IFNT3, IFNW1, IKZF3, IL21, INFAF, IRF2BP2, IRF8, KIT, LFNG, LOC112445660, LOC112447878, LOC132345931, LOC523244, LOC523509, LOC618947, LOC781948,
LOC783912, LOC784525, LYL1, MEF2C, MFNG, NBN, NFKBIZ, NOTCH2, P07348, PHF14, POU2AF1, PTK2B, PTPRC, RABL3, RAG1, RAG2, RNF168, RNF8, SLC25A5, SLC39A7, SMC2, SMC4, SPIB, ST3GAL1, TMIGD2,
TOP2B, TRAF3IP2, VAV1, YY1

Identifier: GO:0042113
Synonyms: B lymphocyte activation; B-cell activation; B-lymphocyte activation
Parent terms: is a lymphocyte activation
Child terms with annotated genes: B cell activation involved in immune response (49); B cell differentiation (40); B cell proliferation (12)
